phosphatidylinositol transfer activity
Homo sapiens, Harmonizome dataset GO Molecular Function Annotations 2023

Enables the directed movement of phosphatidylinositol into, out of or within a cell, or between cells. Phosphatidylinositol refers to any glycophospholipids with its sn-glycerol 3-phosphate residue is esterified to the 1-hydroxyl group of 1D-myo-inositol. (Gene Ontology, GO_0008526)

Link: http://amigo.geneontology.org/amigo/term/GO:0008526
Set type: molecular function
Association: gene-molecular function associations from curated gene annotations
Measurement: association by literature curation

Genes (10):
PITPNM2 PITPNB C2CD2L PITPNM3 TIPE3 PITPNC1 PITPNM1 PITPNA PLTP OSBPL2
